TGM3
Homo sapiens, Harmonizome dataset NURSA Protein-Protein Interactions

transglutaminase 3. Transglutaminases are enzymes that catalyze the crosslinking of proteins by epsilon-gamma glutamyl lysine isopeptide bonds. While the primary structure of transglutaminases is not conserved, they all have the same amino acid sequence at their active sites and their activity is calcium-dependent. The protein encoded by this gene consists of two polypeptide chains activated from a single precursor protein by proteolysis. The encoded protein is involved the later stages of cell envelope formation in the epidermis and hair follicle. [provided by RefSeq, Jul 2008] (NCBI Entrez Gene Database, 7053)

Link: http://www.ncbi.nlm.nih.gov/gene/7053
Set type: interacting protein
Association: protein-protein associations by co-occurrence of proteins in complexes recovered using IP-MS
Measurement: protein complex by immuno-precipitation followed by mass spectrometry

Genes (4):
ARG1, PPL, CDC42BPG, PAPOLA
